Organism: Homo sapiens
Source: Probes & Drugs

Targets (6):
- DUSP22 (dual specificity phosphatase 22): biochemical pActivity 4.58
- PTPN2 (protein tyrosine phosphatase non-receptor type 2): biochemical pActivity 4.26
- PTPRR (protein tyrosine phosphatase receptor type R): biochemical pActivity 4.89
- DUSP3 (dual specificity phosphatase 3): biochemical pActivity 5.43
- PTPN22 (protein tyrosine phosphatase non-receptor type 22): biochemical pActivity 4.31
- PTPN7 (protein tyrosine phosphatase non-receptor type 7): biochemical pActivity 4.42

Compound: WAY-331447
